GBE1 (Homo sapiens): relations recorded in curated interaction databases

GBE1 interacts with ACO1 (BioGRID) [PMID 26344197]; ADI1 (BioGRID) [PMID 26344197]; AIMP2 (BioGRID) [PMID 35831314]; ALDH1L2 (BioGRID) [PMID 35831314]; AP1G1 (BioGRID) [PMID 35831314]; AP1M1 (BioGRID) [PMID 35831314]; AR (BioGRID) [PMID 35785414]; BRD4 (BioGRID) [PMID 32416067]; CAP2 (BioGRID) [PMID 35831314]; CDA (BioGRID) [PMID 26344197]; CUL4A (BioGRID) [PMID 32235678, 35831314]; DDX39A (BioGRID) [PMID 32393512]; DNM2 (BioGRID) [PMID 26344197]; DNM3 (BioGRID) [PMID 26344197]; ELAVL1 (BioGRID) [PMID 19322201]; EPHB3 (IntAct/BioGRID) [PMID 21988832]; EZH2 (BioGRID) [PMID 36517590]; FASTKD2 (BioGRID) [PMID 35831314]; FOXC1 (BioGRID) [PMID 34551306]; GSS (BioGRID) [PMID 26344197]; GYG1 (IntAct/BioGRID) [PMID 28514442, 33961781]; GYS1 (IntAct/BioGRID) [PMID 28514442, 33961781]; HMGN2 (IntAct/BioGRID) [PMID 28514442, 33961781]; HNF1A (BIND) [PMID 14988562]; HNF4A (BIND) [PMID 14988562].
GBE1 interacts with INPP4B (BioGRID) [PMID 35831314]; KIFAP3 (IntAct/BioGRID) [PMID 26496610]; MAP1LC3B (BioGRID) [PMID 33545068]; MIF (BioGRID) [PMID 26344197]; MMP9 (BioGRID) [PMID 33961781]; MSH2 (BioGRID) [PMID 35831314]; NLE1 (BioGRID) [PMID 26344197]; NPEPL1 (BioGRID) [PMID 35831314]; NUDC (BioGRID) [PMID 35831314]; OAZ1 (IntAct/BioGRID) [PMID 26496610]; OR1D4 (BioGRID) [PMID 33961781]; OTUD6B (BioGRID) [PMID 35831314]; PGD (IntAct/HPRD) [PMID 16169070]; PRICKLE3 (IntAct/BioGRID) [PMID 26496610]; PRKN (BioGRID) [PMID 35509820]; PRMT6 (IntAct/BioGRID) [PMID 23455924]; PYGB (BioGRID) [PMID 26344197]; PYGL (BioGRID) [PMID 26344197]; PYGM (BioGRID) [PMID 26344197]; RB1 (BioGRID) [PMID 35831314]; RIPK3 (BioGRID) [PMID 29883609]; SETD4 (IntAct/BioGRID) [PMID 26496610]; SMAD4 (BioGRID) [PMID 31932471]; SNX30 (BioGRID) [PMID 35831314]; SOX2 (BioGRID) [PMID 34732716].
GBE1 interacts with STBD1 (IntAct/BioGRID) [PMID 28514442, 33961781]; SUN2 (IntAct/BioGRID) [PMID 30833792]; SWSAP1 (IntAct) [PMID 31665741]; TKFC (BioGRID) [PMID 22939629]; TRDMT1 (IntAct/BioGRID) [PMID 21988832]; TRIM67 (BioGRID) [PMID 36215168]; TRMT1 (BioGRID) [PMID 35831314]; TRMT1L (BioGRID) [PMID 35831314]; UBA1 (BioGRID) [PMID 35831314]; UMPS (BioGRID) [PMID 26344197]; VAPA (IntAct/BioGRID) [PMID 26496610]; VCP (BioGRID) [PMID 35562734]; XPO1 (BioGRID) [PMID 35831314]; YY1AP1 (BioGRID) [PMID 33961781]; ZRANB1 (BioGRID) [PMID 35944360].